# CCL28

Organism: Homo sapiens
Source: Harmonizome dataset DGIdb Drug Targets 2026
Set type: drug
Association: protein-drug associations by data aggregation and curation
Measurement: association by data aggregation

chemokine (C-C motif) ligand 28. This antimicrobial gene belongs to the subfamily of small cytokine CC genes. Cytokines are a family of secreted proteins involved in immunoregulatory and inflammatory processes. The CC cytokines are proteins characterized by two adjacent cysteines. The cytokine encoded by this gene displays chemotactic activity for resting CD4 or CD8 T cells and eosinophils. The product of this gene binds to chemokine receptors CCR3 and CCR10. This chemokine may play a role in the physiology of extracutaneous epithelial tissues, including diverse mucosal organs. Multiple transcript variants encoding two different isoforms have been found for this gene. [provided by RefSeq, Sep 2014] (NCBI Entrez Gene Database, 56477)

Genes (2):
- CCR10 (C-C motif chemokine receptor 10)
- CCR3 (C-C motif chemokine receptor 3)

Link: https://dgidb.org/results?searchType=drug&searchTerms=CCL28
